Organism: Caenorhabditis elegans
Source: Gene Ontology annotations
Aspect: biological process
Evidence codes: IMP mutant phenotype

Genes annotated directly (1):
- glp-1 (glp-1/Notch intracellular domain): involved in, IMP PMID:19502484

Further genes annotated to more specific terms (2):
- cfap-20 (Cilia- and flagella-associated protein 20)
- prg-1 (Piwi-like protein 1)

GO term: cellularization
The separation of a multi-nucleate cell or syncytium into individual cells. An example of this is found in Drosophila melanogaster embryo development.
Identifier: GO:0007349
Parent terms: is a anatomical structure formation involved in morphogenesis; part of multicellular organism development
Child terms with annotated genes: pole cell formation (1); sperm individualization (1)
